Structure: adenohypophysis pars anterior
Species: Mus musculus
Database: Alliance of Genome Resources curated wild-type expression
Identifier: EMAPA:17515
Parent terms: part of adenohypophysis
Aspect: anatomical structure

Genes expressed here (101):
- Acvrl1 (activin A receptor, type II-like 1): (TS28, knock-in reporter)
- Adamts5 (ADAM metallopeptidase with thrombospondin type 1 motif 5): (TS28, knock-in reporter)
- Adamts9 (ADAM metallopeptidase with thrombospondin type 1 motif 9): (TS23, RNA in situ) PMID:15939373
- Adgrb2 (adhesion G protein-coupled receptor B2): (TS28, knock-in reporter)
- Adgre5 (adhesion G protein-coupled receptor E5): (TS28, knock-in reporter)
- Adipor2 (adiponectin receptor 2): (TS28, knock-in reporter)
- Ascl1 (achaete-scute family bHLH transcription factor 1): (TS21, RNA in situ) PMID:18996108
- Atp1b1 (ATPase, Na+/K+ transporting, beta 1 polypeptide): (TS23, RNA in situ) PMID:21267068
- Atp8a1 (ATPase phospholipid transporting 8A1): (TS28, knock-in reporter)
- Avpr1b (arginine vasopressin receptor 1B): (TS28, knock-in reporter)
- B3galt2 (UDP-Gal:betaGlcNAc beta 1,3-galactosyltransferase, polypeptide 2): (TS28, knock-in reporter)
- B3galt5 (UDP-Gal:betaGlcNAc beta 1,3-galactosyltransferase, polypeptide 5): (TS28, knock-in reporter)
- Btg2 (BTG anti-proliferation factor 2): (TS28, RNA in situ) PMID:18195048
- Cacna1c (calcium channel, voltage-dependent, L type, alpha 1C subunit): (TS28, knock-in reporter)
- Cacng4 (calcium channel, voltage-dependent, gamma subunit 4): (TS28, knock-in reporter)
- Calcr (calcitonin receptor): (TS28, knock-in reporter)
- Capn7 (calpain 7): (TS28, knock-in reporter)
- Cdh1 (cadherin 1): (TS21, immunohistochemistry) PMID:18996108
- Cdkn1a (cyclin dependent kinase inhibitor 1A): (TS28, immunohistochemistry) PMID:22154697
- Celsr2 (cadherin, EGF LAG seven-pass G-type receptor 2): (TS28, knock-in reporter)
- Cga (glycoprotein hormones, alpha subunit): (TS25, RNA in situ) PMID:8027530; (TS28, immunohistochemistry) PMID:8397485; 10 more
- Chd7 (chromodomain helicase DNA binding protein 7): (TS22, knock-in reporter) PMID:17334657; (TS20, knock-in reporter) PMID:17334657
- Chst3 (carbohydrate sulfotransferase 3): (TS28, knock-in reporter)
- Crhr1 (corticotropin releasing hormone receptor 1): (TS28, RNA in situ) PMID:21050473
- Dbpht2 (DNA binding protein with his-thr domain): (TS26, RNA in situ) PMID:12684778
- Dlk1 (delta like non-canonical Notch ligand 1): (TS24, immunohistochemistry) PMID:30888503
- Dll1 (delta like canonical Notch ligand 1): (TS20, RNA in situ) PMID:14732396
- Dll3 (delta like canonical Notch ligand 3): (TS21, RNA in situ) PMID:14732396
- Dtx3l (deltex 3-like, E3 ubiquitin ligase): (TS20, RNA in situ) PMID:18069692; (TS22, RNA in situ) PMID:18069692
- Erap1 (endoplasmic reticulum aminopeptidase 1): (TS28, knock-in reporter)
- Esrra (estrogen related receptor, alpha): (TS28, knock-in reporter)
- Esrrg (estrogen-related receptor gamma): (TS28, knock-in reporter)
- Fn1 (fibronectin 1): (TS24, immunohistochemistry) PMID:8937746
- Fshb (follicle stimulating hormone beta): (TS26, RNA in situ) PMID:8027530; (TS27, RNA in situ) PMID:8027530; 3 more
- Fzd1 (frizzled class receptor 1): (TS28, knock-in reporter)
- Fzd6 (frizzled class receptor 6): (TS28, knock-in reporter)
- Fzd8 (frizzled class receptor 8): (TS28, knock-in reporter)
- Gabra4 (gamma-aminobutyric acid type A receptor subunit alpha 4): (TS28, knock-in reporter)
- Gh (growth hormone): (TS24, RNA in situ) PMID:8027530; (TS28, immunohistochemistry) PMID:8397485; 5 more
- Gpha2 (glycoprotein hormone alpha 2): (TS28, RNA in situ) PMID:38246572
- Gpr19 (G protein-coupled receptor 19): (TS28, knock-in reporter)
- Grik5 (glutamate receptor, ionotropic, kainate 5 (gamma 2)): (TS28, knock-in reporter)
- Grk5 (G protein-coupled receptor kinase 5): (TS28, knock-in reporter)
- Grm7 (glutamate receptor, metabotropic 7): (TS28, knock-in reporter)
- Gsk3b (glycogen synthase kinase 3 beta): (TS28, knock-in reporter)
- Hes6 (hairy and enhancer of split 6): (TS20, RNA in situ) PMID:14732396; (TS21, RNA in situ) PMID:14732396
- Htr1f (5-hydroxytryptamine (serotonin) receptor 1F): (TS28, knock-in reporter)
- Isl1 (ISL1 transcription factor, LIM/homeodomain): (TS20, immunohistochemistry) PMID:18037398; (TS20, immunohistochemistry) PMID:18996108; 4 more
- Lats2 (large tumor suppressor 2): (TS28, knock-in reporter)
- Lhb (luteinizing hormone beta): (TS26, immunohistochemistry) PMID:18037398; (TS26, immunohistochemistry) PMID:17367776; 8 more
- Lhx3 (LIM homeobox protein 3): (TS20, immunohistochemistry) PMID:18996108; (TS25, RNA in situ) PMID:8755540; 4 more
- Lmbr1l (limb region 1 like): (TS28, knock-in reporter)
- Mapkapk2 (MAP kinase-activated protein kinase 2): (TS28, knock-in reporter)
- Mmp16 (matrix metallopeptidase 16): (TS28, knock-in reporter)
- Msx1 (msh homeobox 1): (TS20, RNA in situ) PMID:1685989
- Mtmr1 (myotubularin related protein 1): (TS28, knock-in reporter)
- Mtmr2 (myotubularin related protein 2): (TS28, knock-in reporter)
- Neurod1 (neurogenic differentiation 1): (TS20, immunohistochemistry) PMID:18037398; (TS22, immunohistochemistry) PMID:18037398
- Notch2 (notch 2): (TS22, RNA in situ) PMID:14732396; (TS20, RNA in situ) PMID:14732396
- Notch3 (notch 3): (TS22, RNA in situ) PMID:14732396; (TS20, RNA in situ) PMID:14732396
- Nr5a1 (nuclear receptor subfamily 5, group A, member 1): (TS22, immunohistochemistry) PMID:18037398; (TS26, immunohistochemistry) PMID:18037398
- Nr6a1 (nuclear receptor subfamily 6, group A, member 1): (TS28, knock-in reporter) PMID:19164181
- Parp9 (poly (ADP-ribose) polymerase family, member 9): (TS25, RNA in situ) PMID:18069692; (TS26, RNA in situ) PMID:18069692; 1 more
- Pax6 (paired box 6): (TS20, RNA in situ) PMID:1687460; (TS23, RNA in situ) PMID:1687460; 2 more
- Pcsk1 (proprotein convertase subtilisin/kexin type 1): (TS23, RNA in situ) PMID:8389457; (TS28, northern) PMID:8389457; 12 more
- Pcsk2 (proprotein convertase subtilisin/kexin type 2): (TS23, RNA in situ) PMID:8389457; (TS25, RNA in situ) PMID:8389457; 11 more
- Pitx1 (paired-like homeodomain transcription factor 1): (TS24, immunohistochemistry) PMID:10067870; (TS26, immunohistochemistry) PMID:18037398; 4 more
- Pitx2 (paired-like homeodomain transcription factor 2): (TS21, RNA in situ) PMID:9026314; (TS24, RNA in situ) PMID:9026314
- Pomc (pro-opiomelanocortin-alpha): (TS23, RNA in situ) PMID:8638120; (TS23, RNA in situ) PMID:8027530; 24 more
- Pou1f1 (POU domain, class 1, transcription factor 1): (TS26, immunohistochemistry) PMID:17367776; (TS24, immunohistochemistry) PMID:17367776; 2 more
- Ppm1f (protein phosphatase 1F (PP2C domain containing)): (TS28, knock-in reporter)
- Ppm1g (protein phosphatase 1G (formerly 2C), magnesium-dependent, gamma isoform): (TS28, knock-in reporter)
- Prl (prolactin): (TS28, immunohistochemistry) PMID:8397485; (TS24, RNA in situ) PMID:8027530; 3 more
- Prop1 (paired like homeodomain factor 1): (TS22, RNA in situ) PMID:14732396; (TS20, RNA in situ) PMID:14732396
- Ptch2 (patched 2): (TS28, knock-in reporter)
- Ptpro (protein tyrosine phosphatase receptor type O): (TS28, knock-in reporter)
- Rarb (retinoic acid receptor, beta): (TS22, RNA in situ) PMID:1966045; (TS20, RNA in situ) PMID:1966045
- Rbp1 (retinol binding protein 1, cellular): (TS20, RNA in situ) PMID:1966045
- Rgs2 (regulator of G-protein signaling 2): (TS28, knock-in reporter)
- Rgs4 (regulator of G-protein signaling 4): (TS28, knock-in reporter)
- Rxrg (retinoid X receptor gamma): (TS23, RNA in situ) PMID:8199055; (TS24, RNA in situ) PMID:8199055
- Sema4c (sema domain, immunoglobulin domain (Ig), transmembrane domain (TM) and short cytoplasmic domain, (semaphorin) 4C): (TS27, RNA in situ) PMID:7656991
- Sema5a (sema domain, seven thrombospondin repeats (type 1 and type 1-like), transmembrane domain (TM) and short cytoplasmic domain, (semaphorin) 5A): (TS28, knock-in reporter)
- Sema6c (sema domain, transmembrane domain (TM), and cytoplasmic domain, (semaphorin) 6C): (TS28, knock-in reporter)
- Slc40a1 (solute carrier family 40 (iron-regulated transporter), member 1): (TS28, knock-in reporter)
- Slc6a11 (solute carrier family 6 (neurotransmitter transporter, GABA), member 11): (TS28, knock-in reporter)
- Slc7a8 (solute carrier family 7 (cationic amino acid transporter, y+ system), member 8): (TS28, knock-in reporter)
- Slc9a6 (solute carrier family 9 (sodium/hydrogen exchanger), member 6): (TS28, knock-in reporter)
- Snai2 (snail family zinc finger 2): (TS22, immunohistochemistry) PMID:18996108
- Sox2 (SRY (sex determining region Y)-box 2): (TS28, RNA in situ) PMID:38246572
- Sstr1 (somatostatin receptor 1): (TS28, knock-in reporter)
- Stk17b (serine/threonine kinase 17b (apoptosis-inducing)): (TS28, RNA in situ) PMID:16517594
- Tbx19 (T-box 19): (TS26, immunohistochemistry) PMID:17367776; (TS26, immunohistochemistry) PMID:18037398; 2 more
- Tle3 (transducin-like enhancer of split 3): (TS22, immunohistochemistry) PMID:18037398; (TS24, immunohistochemistry) PMID:18037398
- Tmeff1 (transmembrane protein with EGF-like and two follistatin-like domains 1): (TS28, RT-PCR) PMID:11025219; (TS28, RNA in situ) PMID:11025219
- Tpp1 (tripeptidyl peptidase I): (TS28, knock-in reporter)
- Tshb (thyroid stimulating hormone, beta subunit): (TS22, RNA in situ) PMID:8027530; (TS28, immunohistochemistry) PMID:8397485; 5 more
- Uchl1 (ubiquitin carboxy-terminal hydrolase L1): (TS28, knock-in reporter)
- Vegfd (vascular endothelial growth factor D): (TS20, RNA in situ) PMID:9622638; (TS25, RNA in situ) PMID:9622638
- Wnt5a (WNT family member 5A): (TS28, immunohistochemistry) PMID:18351662
- Zfp24 (zinc finger protein 24): (TS20, RNA in situ) PMID:18096443; (TS21, RNA in situ) PMID:18096443
